Lymphoma_Chin09_110genes
Homo sapiens, GeneSigDB

Supplementary Table 2  Expression of ABC-specific genes in BJAB-REL?TAD1 cells  Genes were compiled from several studies that characterized the expression patterns in ABC-DLBCL (Alizadeh et al.  2000; Shipp et al.  2002; Wright et al.  2003; Feuerkhake et al.  2005; Ngo et al.  2006). Genes are in order of relative expression:  the genes most highly increased in BJAB-REL?TAD1are listed at the top of the table. Genes marked in pink have significantly (P-value < 0.005) increased expression in BJAB-REL?TAD1 cells compared to the BJAB-MSCV cells  whereas those marked in green are significantly decreased in BJAB-REL?TAD1 cells. NF-?B targets (taken from www.nf-kb.org) are highlighted in yellow in the last column. P-values less than E-46 are listed as óE-46. ABC genes not found in our array are noted at the bottom of the table. The annotation gene symbols are taken from the reference for a given gene.

Tissue: Lymphoma
Study organism: Human
Platform: Agilent_HumanGenome
Source paper: PMID 19377508, SuppTable21

Genes (77):
- ACP1 (acid phosphatase 1)
- ADTRP (androgen dependent TFPI regulating protein)
- ARHGAP17 (Rho GTPase activating protein 17)
- ARHGAP24 (Rho GTPase activating protein 24)
- BATF (basic leucine zipper ATF-like transcription factor)
- BCL2 (BCL2 apoptosis regulator)
- BCL2A1 (BCL2 related protein A1)
- BCL2L1 (BCL2 like 1)
- BLNK (B cell linker)
- BMF (Bcl2 modifying factor)
- BMI1 (BMI1 proto-oncogene, polycomb ring finger)
- CCDC50 (coiled-coil domain containing 50)
- CCL22 (C-C motif chemokine ligand 22)
- CCND2 (cyclin D2)
- CCR7 (C-C motif chemokine receptor 7)
- CD40 (CD40 molecule)
- CD44 (CD44 molecule (IN blood group))
- CD83 (CD83 molecule)
- CDC37 (cell division cycle 37, HSP90 cochaperone)
- CSNK1E (casein kinase 1 epsilon)
- CYB5R2 (cytochrome b5 reductase 2)
- DCTD (dCMP deaminase)
- DRC9 (dynein regulatory complex subunit 9)
- EGR1 (early growth response 1)
- EHHADH (enoyl-CoA hydratase and 3-hydroxyacyl CoA dehydrogenase)
- ENTPD1 (ectonucleoside triphosphate diphosphohydrolase 1)
- ETV6 (ETS variant transcription factor 6)
- FOXC1 (forkhead box C1)
- FOXP1 (forkhead box P1)
- FUT8 (fucosyltransferase 8)
- GOT2 (glutamic-oxaloacetic transaminase 2)
- ICAM1 (intercellular adhesion molecule 1)
- IGHG1 (immunoglobulin heavy constant gamma 1 (G1m marker))
- IL10RA (interleukin 10 receptor subunit alpha)
- IL10RB (interleukin 10 receptor subunit beta)
- IL16 (interleukin 16)
- IL2RA (interleukin 2 receptor subunit alpha)
- IL6 (interleukin 6)
- IL7 (interleukin 7)
- IRF4 (interferon regulatory factor 4)
- KCNA3 (potassium voltage-gated channel subfamily A member 3)
- KIAA1217 (KIAA1217)
- LITAF (lipopolysaccharide induced TNF factor)
- LTA (lymphotoxin alpha)
- MAP2K5 (mitogen-activated protein kinase kinase 5)
- MAP3K14 (mitogen-activated protein kinase kinase kinase 14)
- MAPK4 (mitogen-activated protein kinase 4)
- MAPKAPK3 (MAPK activated protein kinase 3)
- MARCKS (myristoylated alanine rich protein kinase C substrate)
- MCL1 (MCL1 apoptosis regulator, BCL2 family member)
- MGST1 (microsomal glutathione S-transferase 1)
- NCF2 (neutrophil cytosolic factor 2)
- NFKB2 (nuclear factor kappa B subunit 2)
- NFKBIA (NFKB inhibitor alpha)
- NFKBIZ (NFKB inhibitor zeta)
- PAK1 (p21 (RAC1) activated kinase 1)
- PARVB (parvin beta)
- PDE2A (phosphodiesterase 2A)
- PDE4B (phosphodiesterase 4B)
- PHACTR2 (phosphatase and actin regulator 2)
- PIM1 (Pim-1 proto-oncogene, serine/threonine kinase)
- PIM2 (Pim-2 proto-oncogene, serine/threonine kinase)
- PTPN1 (protein tyrosine phosphatase non-receptor type 1)
- PTPN2 (protein tyrosine phosphatase non-receptor type 2)
- RUNX1 (RUNX family transcription factor 1)
- SH3BP5 (SH3 domain binding protein 5)
- SLC2A1 (solute carrier family 2 member 1)
- SMAD4 (SMAD family member 4)
- SP140 (SP140 nuclear body protein)
- SPIB (Spi-B transcription factor)
- STAT3 (signal transducer and activator of transcription 3)
- TBL1XR1 (TBL1X/Y related 1)
- TCF4 (transcription factor 4)
- TGFBR2 (transforming growth factor beta receptor 2)
- TICAM2 (TIR domain containing adaptor molecule 2)
- TRAF1 (TNF receptor associated factor 1)
- TRAF2 (TNF receptor associated factor 2)
